Organism: Homo sapiens
Source: DSigDB
Evidence: ChEMBL activity

Targets (4):
- THRB (thyroid hormone receptor beta): Potency 44668.4 nM; Potency 35481.3 nM
- RECQL (RecQ like helicase): Potency 31622.8 nM
- EHMT2 (euchromatic histone lysine methyltransferase 2): Potency 12589.3 nM
- MAPT (microtubule associated protein tau): Potency 11220.2 nM; Potency 3981.1 nM

Compound: Ethidium
